tRNA (cytidine(32)-2'-O-ribose)-methyltransferase activity
Sus scrofa, Gene Ontology annotations

Catalysis of the reaction: cytidine(32) in tRNA + S-adenosyl-L-methionine = 2'-O-methylcytidine(32) in tRNA + S-adenosyl-L-homocysteine + H+.

Identifier: GO:0106339
Synonyms: tRNA (cytidine 32-2'-O)-methyltransferase activity; tRNA (cytidine(32)-2'-O)-methyltransferase activity
Parent terms: is a tRNA (cytidine) methyltransferase activity
Aspect: molecular function
Evidence codes: IEA electronic annotation

Genes annotated directly (1):
- FTSJ1 (FtsJ RNA 2'-O-methyltransferase 1): enables, IEA
